GO0071287 cellular response to manganese ion
Rattus norvegicus, miEAA, miRWalk GO mature

microRNAs (2):
rno-let-7d-5p, rno-miR-132-3p
